nitrite reductase activity
Homo sapiens, Gene Ontology annotations

Catalysis of the reaction: nitrite + acceptor = product(s) of nitrate reduction + reduced acceptor.

Identifier: GO:0098809
Parent terms: is a oxidoreductase activity, acting on other nitrogenous compounds as donors
Child terms with annotated genes: nitrite reductase (NO-forming) activity (4)
Aspect: molecular function
Evidence codes: IBA biological aspect of ancestor; IDA direct assay

Genes annotated directly (6):
- CYGB (cytoglobin): enables, IDA PMID:29128400
- MB (myoglobin): enables, IDA PMID:32891753; IBA
- MTARC1 (mitochondrial amidoxime reducing component 1): enables, IDA PMID:24500710
- MTARC2 (mitochondrial amidoxime reducing component 2): enables, IDA PMID:24500710
- NGB (neuroglobin): enables, IDA PMID:21296891
- SUOX (sulfite oxidase): enables, IDA PMID:41337830

Further genes annotated to more specific terms (3):
- CBS (cystathionine beta-synthase)
- CYB5B (cytochrome b5 type B)
- CYB5R3 (cytochrome b5 reductase 3)
